Iron acquisition iModulon
Pseudomonas aeruginosa PAO1, iModulonDB, dataset precise364

Function: Pyoverdine synthesis
Category: Metal Homeostasis
Method: independent component analysis of an RNA expression compendium
Expression variance explained: 1.37%

Member genes:
- PA0149: ECF subfamily sigma-70 factor [Transcription]
- toxR (PA0707): transcriptional regulator ToxR
- PA0918: cytochrome b561 [Energy production and conversion]
- PA1134: hypothetical protein [Function unknown]
- dctA (PA1183): C4-dicarboxylate transport protein [Energy production and conversion]
- PA1299: hypothetical protein [Function unknown]
- PA1300: ECF subfamily sigma-70 factor [Transcription]
- PA1301: transmembrane sensor [Inorganic ion transport and metabolism]
- PA1302: heme utilization protein [Inorganic ion transport and metabolism]
- PA1909: hypothetical protein [Function unknown]
- femR (PA1911): sigma factor regulator FemR [Inorganic ion transport and metabolism]
- femI (PA1912): ECF sigma factor FemI [Transcription]
- PA2033: hypothetical protein [Inorganic ion transport and metabolism]
- PA2034: hypothetical protein [Secondary metabolites biosynthesis, transport, and catabolism]
- pvdR (PA2389): pyoverdine biosynthesis protein PvdR [Cell wall/membrane/envelope biogenesis]
- pvdT (PA2390): pyoverdine biosynthesis protein PvdT [Defense mechanisms]
- opmQ (PA2391): hypothetical protein [Cell wall/membrane/envelope biogenesis]
- pvdE (PA2397): pyoverdine biosynthesis protein PvdE [Inorganic ion transport and metabolism]
- PA2412: hypothetical protein [Function unknown]
- PA2531: aminotransferase [Amino acid transport and metabolism]
- nuoA (PA2637): NADH-quinone oxidoreductase subunit A [Energy production and conversion]
- PA3404: hypothetical protein [Cell wall/membrane/envelope biogenesis]
- hasE (PA3405): metalloprotease secretion protein [Cell wall/membrane/envelope biogenesis]
- hasD (PA3406): transporter HasD [Defense mechanisms]
- hasAp (PA3407): heme acquisition protein HasA [Function unknown]
- hasR (PA3408): heme uptake outer membrane receptor HasR [Inorganic ion transport and metabolism]
- PA3409: transmembrane sensor [Inorganic ion transport and metabolism]
- PA3410: ECF subfamily sigma-70 factor [Transcription]
- PA3900: transmembrane sensor [Inorganic ion transport and metabolism]
- PA4141: hypothetical protein
- PA4142: secretion protein [Cell wall/membrane/envelope biogenesis]
- PA4155: hypothetical protein [Energy production and conversion]
- PA4156: TonB-dependent receptor [Inorganic ion transport and metabolism]
- fepC (PA4158): ferric enterobactin transporter FepC [Coenzyme transport and metabolism]
- fepB (PA4159): iron-enterobactin transporter periplasmic binding protein [Inorganic ion transport and metabolism]
- fpvB (PA4168): second ferric pyoverdine receptor FpvB [Inorganic ion transport and metabolism]
- PA4467: hypothetical protein [Inorganic ion transport and metabolism]
- sodM (PA4468): superoxide dismutase [Inorganic ion transport and metabolism]
- PA4469: hypothetical protein
- fumC1 (PA4470): fumarate hydratase [Energy production and conversion]
- PA4471: hypothetical protein [Function unknown]
- PA4570: hypothetical protein
- phuT (PA4708): heme-transporter PhuT [Inorganic ion transport and metabolism]
- PA4709: hemin degrading factor [Inorganic ion transport and metabolism]
- phuR (PA4710): heme/hemoglobin uptake outer membrane receptor PhuR [Inorganic ion transport and metabolism]
- PA4894: hypothetical protein [Post-translational modification, protein turnover,and chaperones]
- PA4895: transmembrane sensor [Inorganic ion transport and metabolism]
- PA4896: RNA polymerase sigma factor [Transcription]
